Gene set: HEP3B
Species: Homo sapiens
Database: Enrichr library ARCHS4 Cell-lines
Set type: genes most highly and specifically expressed in a cell line or tissue across uniformly processed public RNA-seq samples
Resource: http://amp.pharm.mssm.edu/archs4

Genes (2395):
A1BG, A1CF, A2M, A4GNT, AADAC, AADACP1, ABAT, ABCA1, ABCB1, ABCB4, ABCC11, ABCC2, ABCC3, ABCC6, ABCC6P1, ABCC6P2, ABCD1, ABCG8, ABHD16B, ABHD17AP1, ABHD17AP3, ABHD17AP5, ABHD17AP6, ABHD8, ABLIM2,
ABT1P1, ACADS, ACBD4, ACOT1, ACOT12, ACOT4, ACOT6, ACOX2, ACOX3, ACP2, ACP4, ACP5, ACR, ACSM5, ACSS3, ACTA1, ACTB, ACTBP1, ACTBP11, ACTBP12, ACTBP14, ACTBP2, ACTBP7, ACTBP9, ACTG1P1,
ACTG1P12, ACTG1P14, ACTG1P15, ACTG1P19, ACTG1P20, ACTG1P21, ACTG1P23, ACTG1P9, ACTN3, ACTP1, ACTRT3, ACY1, ADAM21, ADAM8, ADAMTS13, ADAMTS9, ADAMTSL2, ADAP1, ADAT3, ADCY10, ADGRA1, ADGRD1, ADGRG3, ADGRG5, ADGRG7,
ADH1A, ADH1C, ADH6, ADIG, ADIRF, ADM2, ADORA2A, ADRA2C, AFM, AFP, AGFG2, AGMAT, AGMO, AGT, AGTR1, AGXT, AGXT2, AHCYP4, AHCYP7, AHSG, AIFM2, AIFM3, AIP, AK4P4, AKNA,
AKR1B10P1, ALB, ALDH16A1, ALDH1A1, ALDH2, ALDH4A1, ALDH8A1, ALDOAP1, ALKAL1, ALKBH7, AMBP, AMDHD1, AMIGO3, AMT, AMY2B, AMZ1, ANGPTL3, ANGPTL8, ANK2, ANKRD13D, ANKRD19P, ANKRD20A18P, ANKRD65, ANKS4B, ANO2,
ANO9, ANP32AP1, ANPEP, ANXA13, ANXA4, ANXA9, AP2A2, AP3D1, AP5B1, AP5Z1, APBA3, APOA1, APOA2, APOA4, APOA5, APOB, APOC1, APOC1P1, APOC2, APOC3, APOC4-APOC2, APOE, APOH, APOL5, APOM,
AQP10, AQP7P4, AQP8, ARF1P2, ARG1, ARHGAP1, ARHGAP4, ARHGAP40, ARHGAP42P2, ARHGAP45, ARHGAP8, ARHGEF10L, ARHGEF16, ARHGEF35, ARHGEF40, ARHGEF5, ARID3A, ARID5A, ARL2, ARL2-SNX15, ARL4AP2, ARL4D, ARMC8P1, AS3MT, ASB12,
ASB2, ASGR1, ASGR2, ASIP, ASL, ASLP1, ASNSP3, ASPDH, ASPNAT, ASS1P11, ASS1P6, ASS1P9, ATF4P3, ATF4P4, ATOH8, ATP11A, ATP1B1, ATP2B2, ATP4B, ATP5F1D, ATP5F1EP2, ATP5MC2P4, ATP5PDP2, ATP6V0CP1, ATP6V1B1,
ATP8B4, AVP, AZGP1, AZGP1P1, B3GNT3, B3GNT8, B4GAT1, BAAT, BAG6, BAIAP2L1, BAIAP2L2, BAIAP3, BAK1P1, BANF1P2, BANF2, BATF2, BBC3, BCAM, BCAN, BCAR1P2, BCKDHA, BCL2L1, BCL2L12, BCL2L12P1, BCL2L14,
BCL9P1, BCRP4, BCRP7, BEND3P2, BGLAP, BGN, BHLHA15, BHLHA9, BHMT2, BICDL1, BICRA, BLNK, BLOC1S4, BMF, BMP2, BMP8A, BMPR1AP1, BMPR1AP2, BMS1P8, BNIP3P30, BOLA1, BOLA2, BORCS7-ASMT, BORCS8-MEF2B, BPHL,
BRD4, BRI3, BRI3P1, BRMS1, BRSK2, BSPRY, BTBD10P1, BTBD16, BTBD2, BTC, BUB1B-PAK6, C1GALT1P3, C1QTNF4, C1RL, C2, C2CD4A, C2CD4D, C3, C3CER1, C4B, C4BPA, C4BPB, C5, C6, C8A,
C8B, C8G, CA9, CACFD1, CACNA1H, CACNG1, CACNG4, CACTIN, CALCA, CAMSAP3, CARD10, CARD9, CBARP, CBLC, CBS, CBX4, CCDC106, CCDC141, CCDC154, CCDC185, CCDC61, CCDC74BP1, CCDC88B, CCDC92, CCKBR,
CCL14, CCL15, CCL15-CCL14, CCL20, CCL23, CCL25, CCND2P1, CCND3P1, CCNJL, CCNP, CCR6, CCS, CD14, CD207, CD24, CD27, CD320, CD68, CD7, CD74, CDC34, CDC37P1, CDC42BPG, CDC42EP1, CDC50B,
CDH12, CDH16, CDH6, CDHR2, CDHR5, CDK10, CDK18, CDK2AP2, CDK7P1, CDKN1C, CDKN2A, CDX1, CEACAM1, CEACAM16, CEACAM20, CEACAM3, CEBPA, CEBPD, CELA3A, CEMIP2, CENPV, CERS1, CERS4, CFAP100, CFAP126,
CFAP57, CFB, CFD, CFHR2, CFHR5, CFI, CFL1P2, CFL1P5, CGA, CGN, CGNL1, CHAC1, CHAD, CHADL, CHCHD10, CHCHD2P1, CHCHD2P11, CHCHD2P2, CHCHD2P6, CHCHD2P8, CHCHD2P9, CHDH, CHFR, CHKA, CHKB-CPT1B,
CHN2, CHODL, CHRD, CHRM4, CHRNE, CHST13, CHST9, CICP11, CICP12, CICP13, CICP17, CICP18, CICP23, CICP24, CICP8, CIDEB, CIDEC, CIMAP1D, CIMIP2A, CIMIP2B, CISD3, CITED4, CKM, CKS1BP7, CLDN1,
CLDN14, CLDN16, CLDN2, CLDN23, CLDN5, CLDN9, CLEC10A, CLIC3, CLN3, CLPP, CLRN3, CLSTN3, CLU, CLUHP10, CLUHP4, CLYBL, CMTM8, CNGA1, CNIH2, CNKSR1, CNKSR2, CNN2, CNN2P1, CNN2P4, CNN2P8,
CNN2P9, CNTN3, COBL, COBLL1, COL18A1, COL26A1, COL27A1, COL8A2, COL9A3, COMMD4, CORO1B, COX19, COX6B1P4, CP, CPA1, CPB2, CPD, CPLX1, CPN1, CPN2, CPSF4L, CPTP, CRACD, CRACDL, CRACR2B,
CRB3, CREB3L3, CRHR2, CRIP2, CRIPTO, CRLF1, CROCCP1, CRP, CRTC1, CRYAA, CRYBB2, CRYBG2, CRYL1, CRYM, CSN1S1, CSNK1G2, CTAGE11P, CTAGE13P, CTAGE14P, CTAGE16P, CTAGE8, CTBP1, CTBP2P6, CTDSP1, CTNNA2,
CTNNBIP1, CTNND2, CTSA, CTSD, CTTN, CTU1, CTXND1, CUX2, CX3CL1, CXCL12, CXCL16, CXCL5, CXCL6, CXXC5, CYB5A, CYB5R3, CYBA, CYCSP39, CYP11A1, CYP1A1, CYP26B1, CYP26C1, CYP27A1, CYP2AB1P, CYP2B6,
CYP2D6, CYP2D7, CYP2J2, CYP2W1, CYP3A7, CYP7B1, DACH2, DACT2, DAGLA, DBH, DCAF12L2, DCAF8L2, DCDC2, DDAH2, DDC, DDN, DDT, DDTL, DDX43, DDX50P2, DDX55P1, DDX6P1, DEAF1, DECR2, DEFB1,
DENND10P1, DENND1C, DENND2B, DGAT2L7P, DHCR24, DHDH, DKK1, DKK4, DLGAP3, DLK1, DLK2, DLL4, DLX6, DMGDH, DMTN, DNAAF5, DNAJA1P2, DNAJB1P1, DNAJC22, DNAJC4, DND1, DNM1P32, DNM2, DNPH1, DOC2B,
DOC2GP, DOCK6, DOHH, DOK6, DOP1B, DOT1L, DPEP1, DPP3, DPP4, DPP9, DPPA2P3, DQX1, DRD4, DRD5, DRD5P1, DRD5P2, DTX1, DUS3L, DUSP5P1, DUSP8, DUSP8P1, DUSP8P2, DUSP9, DYRK1B, DZIP1L,
ECHDC3, ECM1P1, EDNRB, EEF1A1P1, EEF1A1P36, EEF1A1P38, EEF1B2P1, EEF1B2P2, EEF1B2P6, EEF1DP1, EEF1E1-BLOC1S5, EEF1GP1, EEF1GP2, EEF1GP3, EEF1GP5, EEF1GP8, EEPD1, EFEMP2, EFNA1, EFNA2, EGLN1P1, EHMT2, EIF3FP1, EIF3LP1, EIF4A1P10,
EIF4A1P2, EIF4A1P4, EIF4BP3, EIF4BP6, EIF4E2P1, EIF4EBP3, ELF3, ELF5, ELOVL2, EMID1, EML4, ENAM, ENDOG, ENO3, ENPP2, ENPP7, ENPP7P13, ENTPD2, ENTPD8, ENTR1P1, ENTR1P2, EPAS1, EPB41L4B, EPHA1, EPN1,
EPO, EPS8L1, EPS8L2, EPS8L3, ERBB3, ERF, ERICH4, ERICH5, ERLN, ERP27, ESPN, ESPNL, ESPNP, ESRP1, ESRRA, ESRRG, ETNPPL, EVA1A, EVC2, EXOC3L4, EXOSC3P1, F10, F11, F12, F13B,
F2, F5, F7, F8A2, FABP1, FABP6, FADD, FAM110A, FAM110B, FAM149A, FAM151A, FAM162B, FAM171A2, FAM193A, FAM20A, FAM20C, FAM220CP, FAM231B, FAM3B, FAM43A, FAM50B, FAM53A, FAM86GP, FAM86LP, FAM89A,
FARP1, FASN, FASTKD4, FBLIM1, FBLL1, FBLN1, FBLN7, FBN3, FBP1, FBRSL1, FBXL12, FBXL21P, FBXO46, FCER1G, FCGRT, FDPSP1, FDPSP5, FDPSP8, FEM1A, FEM1AP1, FEM1AP2, FEM1AP4, FES, FETUB, FGA,
FGB, FGF19, FGF21, FGF22, FGFR2, FGFR3, FGFR4, FGG, FGL1, FHDC1, FHIP1B, FIGNL2, FIZ1, FKBP4P2, FLAD1, FLCN, FMO1, FNDC4, FOLH1, FOLH1B, FOXA1, FOXA2, FOXA3, FOXJ1, FOXP4,
FOXQ1, FRAS1, FRAT1, FREM2, FRMD1, FRZB, FSCN2, FTCD, FTLP2, FTLP3, FTOP1, FUNDC2P2, FUOM, FURIN, FUT1, FUT5, FXYD1, FXYD2, FXYD6-FXYD2, FZD5, FZD9, GAA, GABRA2, GABRB1, GADD45G,
GAK, GAL3ST1, GAL3ST2, GAL3ST3, GALE, GALK1, GALNT13, GALR3, GALT, GAMT, GAPDHP2, GAPDHP29, GAPDHP41, GAPDHP46, GAPDHP63, GAPDHP65, GAPDHP67, GAS2, GAS2L1P1, GAS2L1P2, GATA4, GBA1, GBA3, GC, GCDH,
GCGR, GCHFR, GCKR, GDF1, GDF15, GET4, GFI1, GFRA3, GGA1, GGACT, GGCX, GGT1, GGT3P, GGTA1P, GHDC, GHR, GIPC2, GJB1, GJC2, GJD3, GLDC, GLDCP1, GLIS3, GLMP, GLP1R,
GLT1D1, GLTPD2, GLUD1, GLUD2, GLULP3, GLULP4, GLYATL1, GLYCTK, GMDS, GMPSP1, GNAT1, GNPTG, GNRHR2P1, GOLGA2P8, GOLGA6A, GOLGA6B, GOLGA6L3P, GOLGA6L6, GOLGA8DP, GOLGA8IP, GOLGA8M, GOLT1A, GOT2P2, GOT2P3, GPAA1,
GPC3, GPC5, GPC6, GPD1, GPER1, GPR119, GPR143, GPR146, GPR150, GPR157, GPR25, GPR35, GPR37, GPR62, GPRC5C, GPX1P2, GPX3, GPX4, GPX7, GRAMD2A, GRAMD4, GRAPL, GRB14, GRB7, GREB1,
GRIK4, GRK2, GRTP1, GSDMD, GSTA1, GSTA2, GSTT1, GSTT2, GUCA2A, GUCA2B, GUSB, GUSBP4, GYS2, H1-9P, H2AC3P, H2AZP3, H6PD, HAAO, HABP2, HAL, HAO1, HAPLN4, HBQ1, HCAR2, HCAR3,
HCG4B, HCG4P7, HCN1, HCN2, HDAC11, HDHD3, HERC2P3, HEXIM2, HFE, HGD, HGFAC, HHEX, HIP1, HJV, HK2, HK2P1, HKDC1, HLA-A, HLA-G, HLA-K, HLF, HMGA1P1, HMGA1P3, HMGB3P32, HMGCS2,
HMGN2P15, HMGN2P40, HMGN2P47, HMSD, HNF1A, HNF1B, HNF4A, HNF4G, HNRNPA1P12, HNRNPA1P13, HNRNPA1P20, HNRNPA1P22, HNRNPA1P25, HNRNPA1P26, HNRNPA1P27, HNRNPA1P28, HNRNPA1P35, HNRNPA1P42, HNRNPA1P44, HNRNPA1P52, HNRNPA1P57, HNRNPA1P61, HNRNPA1P66, HNRNPA1P67, HNRNPA1P69,
HNRNPA1P71, HNRNPA3P1, HNRNPA3P10, HNRNPA3P14, HNRNPA3P15, HNRNPA3P16, HNRNPA3P2, HNRNPA3P3, HNRNPA3P5, HNRNPCP6, HNRNPKP1, HNRNPKP4, HOGA1, HOMER3, HOOK2, HORMAD2, HOXA1, HOXA3, HPD, HPN, HPR, HPX, HS3ST3B1, HS3ST4, HS3ST6,
HS6ST1P1, HS6ST2, HSD11B2, HSD17B8, HSD3B7, HSF2BP, HSF5, HSFY2, HSPA9P1, HSPB1P1, HSPB1P2, HSPG2, HYAL1, ICA1, ID1, IDH2, IDNK, IER2, IER5L, IFFO1, IFI30, IFITM4P, IFITM9P, IFNLR1, IGDCC3,
IGDCC4, IGF2, IGF2R, IGFALS, IGFBP1, IGFBPL1, IGHMBP2, IGLV1-41, IHH, IKBKGP1, IL17RC, IL17RE, IL1R2, IL1RAPL2, IL20RA, IL22RA1, IL27, IL31, IL34, IL4R, IL6STP1, ILF2P1, IMPDH1P6, INAFM1, INAVA,
INHBB, INHBC, INHBE, INPP1, INS-IGF2, INSR, INTS1, IP6K3, IPO7P2, IPO8P1, IQSEC1, IRAK2, IRF2BP1, IRF2BP2, IRF8, IRS2, ISL2, ISM2, ISX, ITGAL, ITIH1, ITIH2, ITIH3, ITPKA, JAML,
JSRP1, JUNB, JUND, KAAG1, KANK2, KANK4, KARS1P2, KCNE2, KCNG2, KCNJ4, KCNJ5, KCNJ8, KCNK7, KCNT2, KCP, KCTD17, KCTD8, KDF1, KDM2A, KEAP1, KHDRBS2, KHK, KHSRP, KHSRPP1, KIF12,
KIF13B, KIF1C, KIF26B, KISS1, KISS1R, KLB, KLF15, KLF16, KLHDC7B, KLHDC8A, KLHL34, KLHL5, KLKB1, KMT5AP1, KNG1, KRT18P1, KRT18P10, KRT18P14, KRT18P15, KRT18P19, KRT18P2, KRT18P20, KRT18P21, KRT18P23, KRT18P25,
KRT18P26, KRT18P28, KRT18P34, KRT18P37, KRT18P39, KRT18P48, KRT18P64, KRT18P68, KRT18P9, KRT23, KRT8P1, KRT8P11, KRT8P13, KRT8P14, KRT8P15, KRT8P18, KRT8P19, KRT8P2, KRT8P20, KRT8P21, KRT8P22, KRT8P23, KRT8P24, KRT8P3, KRT8P30,
KRT8P31, KRT8P32, KRT8P34, KRT8P35, KRT8P37, KRT8P41, KRT8P44, KRT8P45, KRT8P47, KRT8P49, KRT8P5, KRT8P7, KRT8P8, KRT8P9, KRTAP1-1, KRTAP1-3, KRTAP5-1, KRTAP5-2, KRTAP5-5, KRTAP5-6, KRTDAP, L3MBTL4, LAD1, LAMP1, LAP3P2,
LAPTM4BP1, LARGE1, LARGE2, LBP, LBX2, LCN10, LCN12, LCNL1, LDHAP3, LDHAP7, LDLRAD2, LDOC1, LEFTY1, LETM1P2, LGI4, LGMNP1, LGR5, LHPP, LIMD2, LIME1, LINC00265-2P, LINC00266-2P, LINGO1, LIPC, LLGL2,
LMCD1, LMNB2, LMTK1, LOC102724560, LONP1, LOXL4, LPA, LRCOL1, LRG1, LRP1, LRP3, LRP5, LRP5L, LRRC14B, LRRC24, LRRC31, LRRC3C, LRRC43, LRRC56, LRRC61, LRRC75B, LRRN1, LRRN4, LSM7, LSP1,
LSR, LTB, LTK, LYNX1, LYPD6B, LYPLA2P1, LYSMD4, LYZ, MAB21L4, MADCAM1, MAF, MAGED4, MAGED4B, MAMLD1, MAMSTR, MAOB, MAP2K1P1, MAP2K2, MAP2K7, MAP3K11, MAP4K4, MAPK13, MAPK6P2, MARK4, MARVELD3,
MASP1, MAST3, MAT1A, MBD3, MBL2, MBNL3, MCCD1, MCF2L, MCOLN1, MCRIP1, MCRIP2P1, MDK, MED16, MEF2B, MEIOB, MELTF, MEP1A, MESTP1, METTL24, MEX3A, MEX3D, MFAP1P1, MFAP2, MFAP4, MFNG,
MFRP, MICOS10P3, MIDN, MIMS3P, MLLT1, MLNR, MLXIPL, MMEL1, MMP11, MMP14, MMP23A, MMP23B, MNX1, MOCS1, MOCS1P1, MOGAT3, MOXD1, MPC2, MPND, MPRIPP1, MPST, MPZL2, MPZL3, MRGPRF, MRPL23,
MRPL30P1, MS4A4E, MSI1, MSMP, MST1, MST1P2, MT-TP, MTATP6P2, MTCO1P12, MTCO1P2, MTCO1P22, MTCO1P28, MTCO1P39, MTCO1P40, MTCO2P22, MTCO3P22, MTND1P14, MTND1P23, MTND4LP30, MTND4P12, MTND4P24, MTND5P11, MTNR1B, MTSS1, MTSS2,
MTX1LP, MUC13, MUC6, MUC7, MXD4, MYBPC3, MYBPHL, MYDGF, MYH14, MYH3, MYH4, MYL3, MYMK, MYO18A, MYO5BP2, MYO7A, MYO7B, MYORG, MYPOP, MYRF, MZT2A, MZT2B, N4BP2L1, NAA60, NAALADL1,
NADK2, NAGLU, NAGS, NANOGP6, NANOS3, NAPRT, NAT2, NAT8, NAT8B, NCAPD2P1, NCF2, NCK2, NDRG2, NDUFA11, NDUFB8P1, NDUFS7, NDUFS8, NDUFV1, NECTIN2, NELFA, NEMP2, NEU1, NEU4, NEURL2, NEURL3,
NFATC4, NFIC, NFKBIL1, NGEF, NHERF1, NHERF2, NHLRC1, NHSL1, NID1, NINJ1, NINJ2, NINL, NIPSNAP1, NKAIN1P1, NKD1, NKD2, NKX3-2, NKX6-2, NLRX1, NMBR, NMNAT3, NOC2LP2, NOP53, NOS1AP, NOTUM,
NOX3, NOXA1, NPAS1, NPAS2, NPC1L1, NPM1P41, NPM1P42, NPM2, NPNT, NPPB, NPR2, NPW, NR0B2, NR1H3, NR1H4, NR1I3, NR2F6, NR5A2, NRAP, NRBF2P4, NRG3, NRTN, NRXN3, NSUN7, NTN1,
NTN3, NTS, NUDT14, NUDT16L1, NUDT22, NUPR1, NUS1P1, NUTM2E, NUTM2F, NWD2, NXN, NYNRIN, OBSL1, OCA2, OGDHL, OIT3, OLFM2, OLFM5P, OLFML3, OLIG3, ONECUT1, ONECUT2, OOEP, OR12D2, OR12D3,
OR1F12P, OR1L4, OR1L6, OR2A1, OR2A13P, OR2A2, OR2A7, OR2B7P, OR2B8, OR2I1, OR52B5P, OR52B6, OR52V1P, OR5C1, OR7E14P, OR7E21P, OR7E33P, OR7E39P, OR7E41P, OR7E7P, ORAI1, ORM1, ORM2, ORMDL3, OSGIN1,
OTC, OTOGL, OTOL1, OTX1, OVCH1, OVOL2, OXCT2P1, OXER1, OXT, P3H4, PABPC1P1, PABPC1P10, PACS1, PACSIN3, PAH, PAK6, PALM, PAQR6, PAQR8, PAQR9, PARP1P1, PATZ1, PBX2P1, PC, PCBP4,
PCDH20, PCDH8P1, PCDHB16, PCDHB17P, PCDHB18P, PCDHB19P, PCDHGB4, PCDHGB5, PCED1B, PCK2, PCNX3, PCOLCE2, PCSK1N, PCSK4, PCYT2, PDCD1, PDCD6IPP1, PDE6B, PDE9A, PDF, PDGFA, PDGFD, PDGFRA, PDGFRB, PDIA2,
PDZK1, PDZK1P1, PEBP1P2, PECR, PEDS1-UBE2V1, PEG3, PEMT, PEPD, PES1P2, PEX16, PFN1, PFN1P1, PGAM1P4, PGAM2, PGAP2, PGAP3, PGAP6, PGC, PGGT1BP2, PGLS, PGLYRP2, PGPEP1, PHB1P2, PHB1P3, PHB1P4,
PHB1P7, PHETA1, PHEX, PHGR1, PHKG1, PHYHIPL, PI16, PIAS4, PID1, PIEZO2, PIGZ, PIK3AP1, PIK3C2B, PIK3R2, PIK3R6, PIRT, PITPNM1, PITX3, PKHD1, PKHD1L1, PKIB, PKLR, PKN1, PLA1A, PLA2G12B,
PLA2G4C, PLD1, PLD3, PLD5, PLEKHA6, PLEKHA7, PLEKHB1, PLEKHG2, PLEKHG6, PLEKHG7, PLEKHH2, PLGLA, PLIN1, PLIN2, PLIN3, PLIN4, PLIN5, PLPPR1, PLPPR3, PLPPR5, PLXNA2, PLXNB1, PLXNB2, PLXND1, PMF1,
PMF1-BGLAP, PMFBP1, PNMA3, PNMA6A, PNMA8B, PNPLA2, PNPLA3, PODN, POLD2P1, POLD4, POLM, POLR2D, POLR2E, POLRMT, POLRMTP1, POM121B, POM121L14P, PON3, POTEG, POU2AF3, POU4F2, PPAN-P2RY11, PPARG, PPARGC1A, PPFIA1,
PPIAL4A, PPIAL4E, PPIAP16, PPIAP2, PPIAP25, PPIAP3, PPP1CA, PPP1R14BP2, PPP1R1A, PPP1R1C, PPP1R37, PPP1R3C, PPP1R3G, PPP4C, PPP4R4, PPP6R2, PPP6R2P1, PPY2P, PRADC1P1, PRAP1, PRB1, PRB2, PRB4, PRDM16, PRDX5,
PRELID1P1, PRELID1P4, PRG4, PRKAR1B, PRKCSH, PRKCZ, PRLR, PRM1, PRM2, PROC, PRODH2, PROM1, PROX1, PROZ, PRR15L, PRR18, PRR22, PRR35, PRR36, PRR5, PRR5-ARHGAP8, PRRX1, PRSS1, PRSS3, PRXL2B,
PSD2, PSME2P2, PSPC1P2, PSPH, PSPHP1, PTBP1P, PTCHD3P2, PTCHD3P3, PTF1A, PTGDR2, PTGDS, PTGER1, PTGER2, PTGER4, PTGES3L-AARSD1, PTP4A1P1, PTP4A3, PTPRF, PUS1, PVRIG2P, PWWP3B, PYY, QDPR, QPRT, QRICH2,
QRSL1P1, R3HDM2P2, R3HDM4, RAB11B, RAB17, RAB19, RAB1B, RAB1C, RAB34, RAB42P1, RAB43, RAB43P1, RAB4B-EGLN2, RAC1P4, RAC1P5, RAD23BP1, RAD9A, RAMP2, RANBP3, RANGAP1, RAP1GAP, RAPGEF4, RARA, RARRES1, RARRES2,
RARRES2P1, RARRES2P2, RASD1, RASL10B, RASL12, RASSF10, RASSF4, RASSF7, RASSF9, RBM14-RBM4, RBM17P4, RBM47, RBMXP1, RBP2, RBPMS, RBPMS2, RCC2P6, RCC2P8, RCE1, RCOR2, RDH12, RDH5, REG4, RELB, RELL1,
RELN, REXO1, RFLNA, RFX6, RGL3, RGN, RGS12, RHBDF2, RHO, RHOD, RHOU, RIN3, RIPK4, RIPPLY1, RNASE10, RND1, RNF113B, RNF126, RNF126P1, RNF128, RNF157, RNF208, RNF224, RNF225, RNF2P1,
RNF5P1, RNFT1P3, ROBO1, RORC, RPH3AL, RPL10AP2, RPL10AP5, RPL10P15, RPL10P3, RPL12P25, RPL12P27, RPL12P33, RPL12P9, RPL13AP2, RPL13AP23, RPL13AP3, RPL13AP6, RPL13P2, RPL13P6, RPL15P18, RPL15P21, RPL18AP16, RPL19P11, RPL21P39, RPL23AP14,
RPL23AP48, RPL23AP49, RPL23AP59, RPL23AP60, RPL23AP66, RPL23AP93, RPL23AP97, RPL26P37, RPL27A, RPL27AP5, RPL29P2, RPL29P23, RPL32P26, RPL32P34, RPL36AP15, RPL37P15, RPL3P1, RPL3P7, RPL3P9, RPL7P15, RPL7P33, RPL7P52, RPL9P31, RPLP2, RPLP2P1,
RPS10P2, RPS10P3, RPS15, RPS15AP38, RPS15P9, RPS18P12, RPS19P1, RPS19P3, RPS26P11, RPS26P15, RPS26P28, RPS26P3, RPS26P31, RPS26P35, RPS26P47, RPS26P55, RPS26P8, RPS27AP1, RPS28, RPS2P48, RPS3AP50, RPS3AP54, RPS6KB2, RPS6P22, RPS9,
RPSAP14, RPSAP44, RPSAP55, RPSAP70, RPSAP71, RPSAP8, RRBP1, RRP7A, RSPH6A, RTKN, RTN4R, RTN4RL1, RTN4RL2, RTP3, RXFP4, RXRA, SAA4, SACK1G, SALL1, SALL2, SAMD11, SAMD11P1, SAPCD2P3, SARDH, SBK1,
SBK3, SCAMP4, SCAMP5, SCARB1, SCARF2, SCDP1, SCGB1A1, SCGB3A1, SCN1B, SCN2B, SCN4B, SCNN1D, SCT, SCTR, SCUBE2, SCX, SDC1, SDC2, SDCBP2, SDSL, SEC16B, SECTM1, SEL1L3, SELENOP, SEMA3G,
SEMA4G, SEMA6B, SENP3-EIF4A1, SEPHS1P4, SEPHS1P6, SEPHS2, SEPTIN9, SERINC2, SERPINA1, SERPINA10, SERPINA11, SERPINA2, SERPINA3, SERPINA4, SERPINA5, SERPINA6, SERPINA7, SERPINC1, SERPIND1, SERPINF1, SERPINF2, SERPING1, SERPINH1P1, SERPINI1, SF3B2,
SFI1, SGK2, SH2D5, SH3BP1, SH3BP2, SH3GL1, SH3RF3, SH3TC1, SHANK2, SHANK3, SHB, SHC1, SHC2, SHD, SHF, SHH, SHMT2, SHROOM1, SIGIRR, SIK1, SIPA1, SIX5, SLC12A7, SLC12A8, SLC12A9,
SLC13A2, SLC15A1, SLC16A11, SLC16A13, SLC16A8, SLC17A1, SLC17A2, SLC17A3, SLC17A4, SLC17A9, SLC19A1, SLC1A7, SLC20A2, SLC22A10, SLC22A15, SLC22A3, SLC22A31, SLC22A7, SLC22A9, SLC23A1, SLC25A1, SLC25A10, SLC25A2, SLC25A42, SLC25A45,
SLC25A47, SLC25A5P1, SLC25A5P5, SLC26A1, SLC26A3, SLC26A5, SLC27A3, SLC28A1, SLC29A2, SLC29A3, SLC29A4, SLC2A2, SLC2A4, SLC2A8, SLC30A10, SLC33A2, SLC34A2, SLC34A3, SLC35C1, SLC35D2, SLC38A10, SLC38A11, SLC38A3, SLC38A4, SLC39A11,
SLC39A3, SLC39A5, SLC43A1, SLC43A3, SLC44A3, SLC45A4, SLC47A1, SLC47A1P1, SLC4A11, SLC4A9, SLC51B, SLC5A10, SLC5A11, SLC5A12, SLC5A9, SLC67A1, SLC67A1-AS, SLC6A11, SLC6A12, SLC6A13, SLC6A19, SLC7A10, SLC7A5P1, SLC7A5P2, SLC7A9,
SLCO1B1, SLCO1B3, SLCO2A1, SLCO2B1, SLX1A, SLX1B, SLX9P3, SMARCA4, SMCO4, SMIM1, SMIM17, SMIM31, SMLR1, SMO, SMOC1, SMPD1, SMTN, SNAI3, SNAP25, SNAP91, SNRPEP2, SNRPN, SNTB1, SNTG1, SNX19P2,
SNX19P3, SNX25P1, SOAT2, SOBP, SOCS1, SOD3, SORBS1, SORD2P, SOSTDC1, SOWAHA, SOWAHB, SOX13, SOX18, SOX6, SP5, SP8, SPATA25, SPATA45, SPATC1, SPATS2L, SPDYE18, SPDYE2B, SPDYE4, SPHK1, SPHK2,
SPINT1, SPIRE2, SPNS1, SPNS3, SPOCK2, SPOCK3, SPON2, SPPL2B, SPRY1, SPTBN2, SPTSSB, SPX, SQSTM1, SRCIN1, SRP9P1, SRSF9P1, SSC4D, SSH3, SSPN, SSTR1, SSTR2, SSTR3, SSTR5, ST13P15, ST13P18,
ST13P5, ST14, ST3GAL1P1, ST6GAL1, ST8SIA3, STAP2, STARD10, STBD1, STK11, STK24, STK24P1, STXBP6, SUCNR1, SUGCT, SULT1A2, SULT1C2, SULT1C3, SULT1C4, SULT1E1, SULT2A1, SUMF1, SUMF2, SUMO2P7, SUN2, SUSD4,
SYMPK, SYN3, SYNJ2, SYT12, SYT8, TAF10, TAFA4, TAL2, TAT, TBC1D10C, TBC1D22A, TBC1D3E, TBC1D3F, TBC1D3P1, TBPL2, TBX10, TBX15, TBX2, TCAF1P1, TCEA3, TCF3, TCF7L1, TCHHL1, TCIM, TCIRG1,
TCN2, TCP10L2, TCP10L3, TDO2, TDRD15, TDRP, TECPR1, TEF, TEN1-CDK3, TESC, TESMIN, TF, TFAP2E, TFEB, TGFBR3L, THAP8, THBS4, THNSL2, THSD7A, TICAM1, TIMM13, TIMP4, TIPE1, TJP2, TJP3,
TLDC2, TLE1, TLE1P1, TLE2, TLE5, TLE6, TLX2, TLX3, TM4SF4, TM4SF5, TM6SF2, TM7SF2, TMBIM7P, TMC4, TMC6, TMC7, TMC8, TMED10P2, TMED6, TMEFF1, TMEM105, TMEM141, TMEM150A, TMEM150B, TMEM151A,
TMEM160, TMEM161A, TMEM169, TMEM175, TMEM176A, TMEM176B, TMEM178A, TMEM184A, TMEM200B, TMEM220, TMEM238, TMEM238L, TMEM240, TMEM278, TMEM37, TMEM44, TMEM45B, TMEM51, TMEM53, TMEM74, TMEM82, TMEM86B, TMIE, TMIGD1, TMPRSS2,
TMPRSS6, TMPRSS9, TMT1B, TNFRSF14, TNFRSF25, TNFRSF4, TNFSF11, TNFSF12-TNFSF13, TNFSF4, TNN, TNNC1, TNNI1, TNRC18, TNRC18P2, TNRC18P3, TNS2, TNS3, TOLLIP, TOM1, TOMM22P5, TOMM40L, TOPORSLP, TOR3A, TOR4A, TOX3,
TOX4P1, TPCN2, TPGS1, TPMTP1, TPPP2, TPRKBP1, TPRN, TPSG1, TPSP2, TPST2P1, TRAF6P1, TRIB3, TRIM10, TRIM15, TRIM26, TRIM31, TRIM50, TRIM6-TRIM34, TRIM67, TRIM71, TRIM75, TRIM80P, TRL-AAG2-3, TRMT112P6, TRPC4,
TRPM5, TRPV1, TRPV4, TSGA10IP, TSGA13, TSPAN4, TSPAN8, TSPAN9, TSPO2, TSPY5P, TSSK6, TST, TTBK1, TTC38, TTLL1, TTR, TTYH1, TTYH3, TUBA8, TUBB4A, TUBB4AP1, TUBB8, TUBB8B, TUBBP1, TUBBP10,
TUBBP2, TUBG1P, UBALD2, UBD, UBE2SP1, UBE2SP2, UBQLNL, UBXN1, UBXN6, UCN3, UCP1, UGT1A2P, UGT1A4, UGT1A9, UGT2A3, UGT2B24P, UGT2B28, UGT2B4, UGT2B7, UGT3A1, UGT3A2, UNC5CL, UNC93A, UNC93B1, UNC93B5,
UPB1, UPF3AP1, UPK1A, UPK1B, UPK3A, UPK3BP1, UQCC2, UQCRHL, URAHP, URGCP-MRPS24, UROC1, USH1C, VAMP5, VASN, VAV2, VAX2, VEGFD, VIL1, VMAC, VMO1, VN1R48P, VN1R51P, VNN2, VNN3P, VPS51,
VSIG1, VSNL1, VTI1BP2, VTN, VWA1, VWA7, VWCE, WASF1P1, WDR18, WDR62, WDR72, WDR81, WFDC10A, WIF1, WIPI2, WIZP1, WNK1, WNK2, WNK4, WNT9B, WSCD1, XAGE3, XCL1, XCL2, XKR6,
XKR8, XPNPEP2, XYLB, YBX1P4, YBX1P6, YIF1A, YIPF2, YIPF7, YJU2, YWHABP2, ZBED10P, ZBED3, ZBTB12, ZBTB12BP, ZBTB46, ZBTB8OSP2, ZDHHC14, ZDHHC24, ZFAND3, ZFP36L1, ZFP36L2, ZFP91-CNTF, ZFPM1, ZFYVE9P1, ZG16,
ZHX2, ZIC1, ZIC4, ZMYND15, ZNF135, ZNF219, ZNF316, ZNF322P1, ZNF358, ZNF408, ZNF414, ZNF418, ZNF444, ZNF48, ZNF496, ZNF511-PRAP1, ZNF524, ZNF560, ZNF579, ZNF628, ZNF662, ZNF672, ZNF676, ZNF703, ZNF710,
ZNF727, ZNF747, ZNF764, ZNF771, ZNF775, ZNF784, ZNF787, ZNF835, ZNF837, ZNF853, ZNF865, ZNF890P, ZNHIT2, ZNRF2P1, ZNRF3, ZPLD1, ZSCAN1, ZSCAN18, ZSCAN2, ZYX
